Pepsinogens
Homo sapiens, HGNC gene groups

Pepsin is an endopeptidase that breaks down proteins into smaller peptides (that is, a protease). It is produced in the stomach and is one of the main digestive enzymes in the digestive systems of humans and many other animals, where it helps digest the proteins in food. Pepsin is an aspartic protease, using a catalytic aspartate in its active site.It is one of three principal proteases in the human digestive system, the other two being chymotrypsin and trypsin. During the process of digestion, these enzymes, each of which is specialized in severing links between particular types of amino acids, collaborate to break down dietary proteins into their components, i.e., peptides and amino acids, which can be readily absorbed by the small intestine. Pepsin is most efficient in cleaving peptide bonds between hydrophobic and preferably aromatic amino acids such as phenylalanine, tryptophan, and tyrosine. Pepsin's proenzyme, pepsinogen, is released by the chief cells in the stomach wall, and upon mixing with the hydrochloric acid of the gastric juice, pepsinogen activates to become pepsin.    References: PMID:16939427.

Identifier: HGNC group 1927
Parent terms: subgroup of Peptidase family A1

Members (4):
PGA3, PGA4, PGA5, PGC
